PMC5406702 F3
Homo sapiens, Enrichr library PFOCR Pathways 2023

Study: PMC5406702
Set type: genes read from a pathway figure of a published paper
Resource: https://pfocr.wikipathways.org/

Genes (9):
- TSC1 (TSC complex subunit 1)
- ATG14 (autophagy related 14)
- LAPTM4B (lysosomal protein transmembrane 4 beta)
- TSC2 (TSC complex subunit 2)
- AMBRA1 (autophagy and beclin 1 regulator 1)
- ULK1 (unc-51 like autophagy activating kinase 1)
- ATG12 (autophagy related 12)
- EGFR (epidermal growth factor receptor)
- UVRAG (UV radiation resistance associated)
